hypoxanthine phosphoribosyltransferase activity
Schizosaccharomyces pombe, Gene Ontology annotations

Catalysis of the reaction: IMP + diphosphate = hypoxanthine + 5-phospho-alpha-D-ribose 1-diphosphate.

Identifier: GO:0004422
Parent terms: is a purine phosphoribosyltransferase activity
Aspect: molecular function
Evidence codes: IBA biological aspect of ancestor; IDA direct assay; IEA electronic annotation

Genes annotated directly (1):
- hpt1 (xanthine phosphoribosyltransferase): enables, IDA PMID:5123876; IBA; IEA
